Organism: Homo sapiens
Source: CellMarker 2.0
Tissue: Blood
Condition: normal

Marker genes (1):
- ACTA2 (actin alpha 2, smooth muscle): experiment (PMID 31582141)

Cell type: Smooth muscle cell, Blood
Cell Ontology: CL:0000192
Papers: KLF15-Wnt-Dependent Cardiac Reprogramming Up-Regulates SHISA3 in the Mammalian Heart. Journal of the American College of Cardiology 2019 (PMID 31582141)
